# ionizing radiation resistance: decreased

Organism: Candida albicans SC5314
Source: Candida Genome Database phenotype annotations

The level of resistance to ionizing radiation.

Genes whose perturbation gives this phenotype (1):
- MMS22 (Mms22p): repressible, heterozygous diploid, classical genetics, repressing conditions (met/cys) PMID:26438292
